methanethiol oxidase activity
Xenopus laevis, Gene Ontology annotations

Catalysis of the reaction: methanethiol + O2 + H2O = hydrogen sulfide + formaldehyde + H2O2 + H+.

Identifier: GO:0018549
Parent terms: is a oxidoreductase activity, acting on a sulfur group of donors, oxygen as acceptor
Aspect: molecular function
Evidence codes: IEA electronic annotation

Genes annotated directly (2):
- selenbp1.S (selenium binding protein 1 S homeolog): enables, IEA
- selenbp1.L (selenium binding protein 1 L homeolog): enables, IEA
